# absent primary muscle spindle

Organism: Mus musculus
Source: Mouse Genome Informatics, Mammalian Phenotype annotations of single-gene genotypes

missing sensory organ in muscle; involved in the stretch reflex and is sensitive to stretch velocity

Genes whose perturbation gives this phenotype (1):
- Erbb2 (erb-b2 receptor tyrosine kinase 2): Erbb2<tm3(Erbb2)Mul>/Erbb2<tm3(Erbb2)Mul> PMID:12052879

Identifier: MP:0000992
Synonyms: absent muscle spindle -primary
Parent terms: is a abnormal primary muscle spindle morphology
